# resistance to chemicals: increased (posaconazole)

Organism: Candida albicans SC5314
Source: Candida Genome Database phenotype annotations

Genes whose perturbation gives this phenotype (5):
- ADP1 (putative ATP-dependent permease): null, homozygous diploid, classical genetics PMID:29203491
- CAALFM_C107050CA (ATP-dependent 5'-3' DNA helicase): null, homozygous diploid, classical genetics PMID:29203491
- ERG3 (C-5 sterol desaturase): null, homozygous diploid, classical genetics PMID:29203491
- RAP1 (DNA-binding transcription factor): null, homozygous diploid, classical genetics PMID:29203491
- SLD1 (Sld1p): null, homozygous diploid, classical genetics PMID:29203491

Parent terms: is a resistance to chemicals: increased
